# COENZYME Q10 DEFICIENCY DISEASE

Organism: Homo sapiens
Source: Enrichr library Jensen DISEASES Curated 2025
Set type: genes associated with a disease
Resource: http://diseases.jensenlab.org/

Genes (9):
- COQ2 (coenzyme Q2, polyprenyltransferase)
- COQ4 (coenzyme Q4)
- COQ6 (coenzyme Q6, monooxygenase)
- COQ7 (coenzyme Q7, hydroxylase)
- COQ8A (coenzyme Q8A)
- COQ8B (coenzyme Q8B)
- COQ9 (coenzyme Q9)
- PDSS1 (decaprenyl diphosphate synthase subunit 1)
- PDSS2 (decaprenyl diphosphate synthase subunit 2)
